GO term: regulation of phosphate transmembrane transport
Species: Candida parapsilosis CDC317
Database: Gene Ontology annotations
Description: Any process that modulates the frequency, rate or extent of phosphate transmembrane transport.
Identifier: GO:2000185
Synonyms: regulation of phosphate membrane transport
Parent terms: is a regulation of phosphate transport; is a regulation of transmembrane transport
Regulates: regulates phosphate ion transmembrane transport
Aspect: biological process
Evidence codes: IEA electronic annotation

Genes annotated directly (1):
- TRY3 (Try3p): acts upstream of or within, IEA
